congenital fibrosis of the extraocular muscles 2
Mus musculus, Alliance of Genome Resources disease annotations

A congenital fibrosis of the extraocular muscles that is characterized by bilateral ptosis and restrictive ophthalmoplegia with the globes fixed in extreme abduction (exotropia) and that has material basis in homozygous mutation in the ARIX gene on chromosome 11q13.

Identifier: DOID:0081016
Synonyms: CFEOM2; congenital fibrosis of extraocular muscles 2; FEOM2 LOCUS
Parent terms: is a autosomal recessive disease; is a ptosis; is a congenital fibrosis of the extraocular muscles; is a Hereditary Eye Diseases
Evidence codes: IEA electronic annotation

Associated genes (1):
- Phox2a (paired-like homeobox 2a): implicated via orthology, IEA based on PHOX2A (Hsa)
